thyroid gland development
Macaca mulatta, Gene Ontology annotations

The process whose specific outcome is the progression of the thyroid gland over time, from its formation to the mature structure. The thyroid gland is an endoderm-derived gland that produces thyroid hormone.

Identifier: GO:0030878
Parent terms: is a gland development; part of endocrine system development
Aspect: biological process
Evidence codes: IEA electronic annotation

Genes annotated directly: involved in, IEA (8):
EDN1, EDNRA, FOXE1, NKX2-1, NKX2-5, PAX8, TG, TUBB1
